Gene set: ZBED1
Species: Homo sapiens
Database: Harmonizome dataset JASPAR Predicted Human Transcription Factor Targets 2025
Description: zinc finger, BED-type containing 1. This gene is located in the pseudoautosomal region 1 (PAR1) of X and Y chromosomes. It was earlier identified as a gene with similarity to Ac transposable elements, however, was found not to have transposase activity. Later studies show that this gene product is localized in the nucleus and functions as a transcription factor. It binds to DNA elements found in the promoter regions of several genes related to cell proliferation, such as histone H1, hence may have a role in regulating genes related to cell proliferation. Alternatively spliced transcript variants with different 5' untranslated region have been found for this gene. [provided by RefSeq, Jan 2010] (NCBI Entrez Gene Database, 9189)
Link: https://ncbi.nlm.nih.gov/gene/9189
Set type: transcription factor
Association: target gene-transcription factor associations predicted using known transcription factor binding site motifs
Measurement: association by computational motif search

Genes (1145):
H4C15, BPY2B, BPY2, PPP2R3B, ZNF479, H3C7, EIF4B, CHURC1, CHURC1-FNTB, USP54, RPRD1B, CDK12, DESI2, LINC02762, RBM39, CMC4, TUBGCP5, AGBL3, E4F1, CYB5D1, RBMY1D, TTI1, ICAM4, DTD1, RNASEH2A,
DDX56, PCDHGA5, EIF2B5, SEC22C, RPS19, WDR77, ZBED1, DHRSX, DARS1, LRRC37A3, CCNI2, LDHD, OR51I1, CENPC, YBEY, MCM3AP, TMEM187, XRCC4, NAXE, UBR1, ARL17B, IL3RA, OR2G2, SPDYE8, KIAA0319L,
EID2, SLC25A11, YWHAG, OR2AE1, TSPYL6, ZNF665, ERGIC2, PPCDC, EIF3CL, MCM6, KRTAP19-7, TTC14, SLC30A10, SRSF11, LRRC40, RNASE11, UBB, BRCC3, RC3H2, CSNK2A3, UBE2W, ABHD12B, PRSS38, PALS1, SLC52A3,
BIVM-ERCC5, BIVM, POGLUT2, TRAPPC2, OFD1, RNF7, SCO2, ZNF195, ZNF784, ZSCAN16, TXNL1, RBMY1E, POLR1B, OR2T2, PCDHGA10, SRSF12, PLXDC1, ZZZ3, OR5M11, VDAC3, MGAT4A, RASSF1, ARGLU1, TUBB8, EMD,
MBD4, CHUK, ZNF160, HNRNPAB, SENP5, BLOC1S2, NRP1, RBMXL3, HARS1, PGPEP1, OR10Q1, RPGRIP1, CABS1, OR10A4, ARMC1, ERCC1, C1QTNF1, PRSS54, GINS3, MRPS30, CEP350, TRAPPC6A, BLOC1S3, PSMD2, SOD1,
FBXO16, CHAC2, KLHL12, IKBKG, VTA1, ZNF695, ANKHD1, NELFB, NKTR, KCTD11, UPF3B, ZNF429, TRIQK, CCDC85B, ZKSCAN2, UGT8, ARPP19, TRIM2, VWA3A, OR5D16, SRD5A2, ARHGAP24, USP2, SLAMF8, GOLGA1,
CAMKMT, PREPL, MMP13, MAP2K1, TIPIN, METTL16, WASHC3, SRRM5, ESS2, TRAT1, CTNNA3, SUV39H2, ZNF687, TRIM59, TMEM167A, LYSMD1, CDK8, PELP1, SMYD5, HRAS, RFC5, NIPSNAP3B, ZNF441, QTRT1, UPK3BL1,
RPS21-DT, KRTAP19-6, TXNRD1, NUTM1, SART3, SUPT5H, RPS16, ATP5MC1, PSMD5, OR2H1, OR11A1, RUMY2, RUMY1, TXLNA, POLR1F, ETV5, ESD, MYBL2, PHKG2, MED28, LDB2, ARHGEF3, LPO, MRPL19, KLC3,
ANAPC1, CFAP65, DENR, NCLN, MBTPS1, PPP1R2, UBR3, SPINK7, NCOA4, TUSC3, TTC32, MAD1L1, TMEM18, MTMR9, RGL4, MICU2, SP8, TSPYL1, ATG4B, THAP4, KRTAP11-1, MOB1B, PSMB2, NDUFA13, TSSK6,
HOMER2, RAMAC, BPIFC, ANKRD49, MRE11, NLRP1, FAM114A2, MFAP3, CHST6, MAPK1IP1L, SVIP, SLTM, SPADH, PIGN, RELCH, MYRF, STYK1, GOLM2, DLGAP4, RUBCNL, ISG20, F11R, SEPTIN7, NDUFA11, PTPN4,
OR10AD1, HNRNPK, CFAP58, ATP1B4, STIM2, RPS11, TNIK, HTR2A, TAS2R38, H2AC19, OR8U3, PRMT5, PSMD7, FAM76A, RAD9B, VPS29, EXOG, OR5I1, MAGOHB, SRSF10, TMED10, SEC31A, CRTAM, CD99, BAX,
ZNF747, RBM15, CCDC169-SOHLH2, UBE2F, GATAD2B, C8G, FBXW5, MYO6, TIFAB, PARP2, HSD17B3, LIPM, UBA2, ANKRD17, H2BC1, H2AC1, LIMA1, CEP192, METTL5, FLYWCH2, LIAS, RPL9, MRPS18B, KIF24, RNF224,
RPL7, TNF, BTG1, RAMP2, NSUN3, TPD52L2, HSPA4, NUP98, PGAP2, CD2AP, HEXB, EDRF1, SLC4A1AP, GGNBP2, UNC13B, POLA1, NCF1, SMIM14, MITD1, STIL, GJA8, PLGLB1, HEBP1, FAM3A, RPP38,
NUP188, CNOT7, SAXO1, H2AZ1, TSHR, DBR1, DVL3, GDNF, CES5A, ANKRD13C, DDAH2, YIPF7, GUCY2D, DHX37, CAMSAP2, CHMP1A, SPATA33, NCR3LG1, OR4C6, F2R, FAM81A, MYO1E, CCDC148, ST6GALNAC1, MRPL13,
INPP4A, RBBP5, COQ10A, SNAPC2, LCMT1, AMZ2, VWCE, ZAR1L, OR4F29, OR4F21, OR4F16, ZNF829, ZNF568, DFFA, DHFR2, SSMEM1, SYT12, BSN, FAHD1, FSBP, CRIPTO3, TCEA1, CLCA4, SLC30A5, LMTK2,
CCT5, ATPSCKMT, ACP2, PACS2, PRKAA2, PLPP3, DPM1, MOCS3, ATF7, MSS51, TTC23, NPY, CDKN3, DDX39A, SMNDC1, MCM5, COX8C, ECH1, WDR87, WARS2, PPRC1, FAM135A, EPYC, FGA, TBX15,
SOX11, FZD9, UBALD2, H2AC25, H2BC26, SND1, GIPC3, NOSTRIN, AKR1C3, HACD3, IL36RN, EIF3E, EMC2, RPL11, ARID5B, MPG, PDE6C, ABCA9, MMS22L, TUBG2, ZNF701, ZDHHC17, CAPN15, DAD1, RBMY1F,
DIO3, RERGL, P2RY8, TMUB2, BPTF, AMPD1, EFCAB9, NPRL2, TAF8, CCND3, PDZRN4, GIMAP2, NKIRAS1, FAABTP, CDC5L, ZNF197, FAM163A, FZD5, ZNF211, GMDS, ARIH2, ZNF346, UIMC1, CNTRL, SRF,
INO80, PRPS2, MAPK14, POMZP3, PRDX1, GMCL2, TUBA1B, PRPS1L1, SLC10A7, COL16A1, SOSTDC1, IFNGR1, RD3L, KIAA1328, PP2D1, EIF2S3, BCL2L2, B4GALT5, CLPTM1, ZNF177, GUCY1A2, CANX, FANCF, CXADR, VIPR1,
MORN5, NAP1L2, PCDHA8, SNX10, MYH4, CPHXL2, OR10T2, PATL1, SRSF2, PHF24, TAF11L14, CMYA5, CFAP57, ALKBH1, SLIRP, FXYD6-FXYD2, FAM161A, CDH19, ARF3, PRSS58, CFHR3, AATF, PAFAH1B2, JARID2, RAB3C,
NPIPB5, RCCD1, FAM229B, TUBE1, H2AC11, QRICH1, DEFB104B, GCLC, REG3A, GLI3, NDNF, CFAP69, CBX8, GAP43, GRIN2A, FUNDC2, NICN1, MYH8, ZNF273, CENPI, GPX8, LVRN, TRAPPC3L, IQUB, EXOSC1,
ZDHHC16, PDCL2, TCHH, RBM26, ZNF34, MOB1A, KBTBD8, CSPP1, CCNC, SENP2, NHLH2, NPTN, RPP40, DDX53, LAMC3, GLIS1, SULT1C4, OR1N1, ANKHD1-EIF4EBP3, ACOT12, DMRT3, TNXB, PDGFD, GHITM, CEP97,
NMBR, KLHDC3, GATA6, ABCG5, SPRED1, CDPF1, AGA, TRIM38, FUT6, PCNX3, RGS18, SNAP23, PPP1R12A, SLC2A14, CLIP4, TXNDC11, SSX4, DCAF11, NGLY1, MT1HL1, ZNF638, RYK, ZNF841, ZNF432, SMIM9,
AP4E1, KRTCAP2, TRIM46, AHR, SERTAD1, BCL2L14, OSBPL3, RSBN1L, URAD, TMX2, H2AB2, CWC22, PWP2, PRR20E, MPP4, PPP6C, MCL1, VMO1, ACAD10, C6orf89, PHGDH, IFT70B, GEMIN8, OR12D3, ZMYM5,
ASMT, INO80B, CD1E, HSPH1, CPA4, SLC4A3, ZNF671, LRRC42, GPR27, TTI2, HGSNAT, AZIN2, AK2, RAB2B, NRIP3, RBM12B, MS4A15, U2AF1, TULP2, ATP6AP2, NFYC, TCEAL8, CKLF, TK2, CKLF-CMTM1,
TUBB, MDC1, CCNG2, SIGLEC16, MED6, TEX28, TKTL1, GTPBP2, MAD2L1BP, CDCA7, SIPA1L1, LNP1, TOMM70, PRLR, CD1D, CCNT2, PHAX, WDR46, GPATCH1, WNK3, DNAJB14, OR1Q1, MTNR1B, ARMS2, RPS15,
PPP3R1, FTCDNL1, UBE2R2, TDRD15, SOCS6, INTS2, SULT2A1, TMC3, CFAP91, RABEP1, KDR, RUNDC3A, CD81, SLC25A21, ACTA1, SIL1, FMR1NB, PCDHB10, HS3ST2, IYD, MICU1, HNRNPL, S100A7A, FASN, CRACD,
DLK2, METAP2, MAFK, ELAVL2, ITGB5, TDRD3, PTPMT1, AKTIP, RPS13, KNSTRN, SERPINA2, CBY1, GCNT1, JAGN1, KMT5C, PIGK, RBM41, FOXM1, TULP3, ZNF414, IL12B, NUCB1, TIMM17B, LAMB1, DDX41,
CGNL1, NTRK2, PDXDC1, SPTBN4, BLVRB, MXI1, R3HDM1, ZRANB3, DNAJB11, ADAM2, IL34, ASCL5, ACACB, ZNF749, SESN3, RTN4, MGST1, MS4A8, HUWE1, PCDHB4, GATB, STRIP2, RPL14, FSD2, GLT8D2,
KIR3DL3, PPP1R37, GUCY1A1, SGMS2, PLGLB2, PLPBP, TPGS1, FAM32A, ACTR1A, NODAL, TNNC1, SLC6A11, BTBD10, H2BC4, GK2, MRPL12, ALDOB, CADPS2, GLIPR1L2, CACNA1C, SRSF6, TUBGCP6, BEX2, SNRPG, TET2,
PKD1L2, IRF5, MKRN2OS, ZFP30, DAND5, TCEAL6, LMNB2, LINC02210-CRHR1, DUSP3, FMO4, HIF1AN, ZNF444, TLR10, USP38, CDC16, HGH1, EIF2S1, ATP6V1D, KIF20B, FBXO31, UGT3A1, MICAL3, CNTNAP1, NDST2, SNX24,
KLK4, LEKR1, ABHD8, TOR1AIP1, PTGR2, ATF7IP2, TBC1D23, MCFD2, SPAG8, KDM5D, MIPEP, KCNC4, IRF2BP1, CLDN17, LAMP1, MLEC, CCDC14, DHX16, RCBTB2, DDX46, GORASP2, GMNN, CEBPG, ETV6, HMGB4,
L1TD1, KRTAP10-8, VDAC2, IFITM2, TMEM156, CEACAM1, NPEPPS, RPL7A, MED22, METTL17, HNRNPC, GRHL3, NGB, CALHM5, OR10W1, LRRC32, LRCOL1, ZNF514, ZNF611, FLVCR2, TGFBR3, DCLRE1A, NHLRC2, CYP2F1, RBM33-DT,
NAA25, SNX31, SPOCK2, GABRA1, SLC10A1, GCNT7, ZNF134, KRT33A, H2AC4, DMAC2, ZC3H6, ZBTB40, CDC42SE2, OR2S2, EIF5B, TP53INP2, LAMTOR2, DCC, OR4A16, ZFP36L2, SLC30A8, CCDC91, TMEM40, TAAR1, KCTD18,
VCX2, GPR65, FCGR2B, FCGR2C, NEURL4, OSBPL11, NFATC4, CSRP1, SLC11A2, MYEF2, SLC12A1, CSTF3, PAFAH1B1, MITF, P2RY14, MSI2, SLC25A18, IFTAP, GZMK, TMEM108, ITLN1, GAGE12B, WDR7, SEC62, PRICKLE2,
PRTN3, TNFAIP3, MTIF3, CARNS1, PPT1, TAS2R30, UTS2, ZNF510, NOP10, ERMN, STK26, OR4D2, OCM2, TAFAZZIN, PSMC6, MACIR, FAM161B, COL4A6, CUTC, OR56A5, VPS72, CBLN4, TJP2, CLEC1B, RBMX,
ZCCHC10, MCAT, ANKRA2, NCBP2, SDHAF1, NEXMIF, SYNJ2, ITGA3, FBXL4, DDX18, HTR5A, CD59, OR51F1, SRRM2, SAXO5, DENND2C, NPEPL1, ANXA4, PRNP, FIGN, TREX2, TMA7B, DSTYK, DGCR6L, DUSP2,
TTR, KRTAP20-3, HACD4, ST13, UPF3A, SLC25A39, SLC22A2, KLHL1, TMF1, BOD1L1, HSPA5, CC2D1B, ZNF551, AGPAT1, RNF5, OR51F2, DCAF15, KRT20, HLA-A, CDC37L1, SLC6A4, VAT1L, DEFB108B, TSLIG3B, OR13C5,
GOLT1A, LMO7, DBN1, HLA-DMB, RANBP6, SLC25A6, GALT, KRTAP9-8, ZNF106, CSPG5, PCDHB3, ICE2, RPN2, DPYSL3, MDH2, PWP1, IFNA2, ATF3, TACR1, TBC1D15, PLA2G4C, LYZL2, SYNDIG1, CGGBP1, MTHFSD,
OSGEPL1, PLEKHO2, CXCL10, P4HTM, TIA1, LRGUK, OR1A1, RBM23, FZD6, TIMM10, MYO1F, PCDHGA11, SLC38A6, TRMT5, GSTA1, TUBA4A, OXCT1, BOK, CCNB1IP1, POC1B-GALNT4, ANKDD1B, SLFN14, IFIT3, DEFB132, CDADC1,
SPATA46, ZNF8, SSTR3, OR11H1, OR11H12, PIAS3, PRAMEF9, XRCC6, AHSA1, LRRC8B, GTF3C1, RBBP8, RGS4, DRC2, SERPINB6, UTP14C, SCCPDH, GFAP, BPY2C, EIF2AK4, PLAUR, FGFBP1, METTL14, FRMD4B, CXCL17,
PLCXD1, B3GALT5, STOM, OR9I1, FAM171A1, DPYD, AKAP4, SCP2D1, RPL37A, SPDYE11, SPDYE17, SPDYE12, MAP4K2, SEZ6, CEACAM7, TMC5, LCN10, SH2D3C, ORC6, PXDNL, OR5M8, PTPRM, ZNG1B, MS4A18, ICAM2,
IGSF9B, MYT1, SNX1, CIAO2A, TM2D1, CFAP144, IFT46, PRAME, GGTLC1, DEFB135, SELENOW, LOC102724560, SERPINB13, ABHD4, TBL1X, OR10Z1, ZNF256, MTO1, CGAS, PSMA8, SLC22A1, C2CD4A, GNPDA1, CORO7-PAM16, DNAJA3,
PLPP1, RRP1B, ACSM5, PPIL2, PPM1E, TMEM132E, ERVFRD-1, ZNF880, ZFC3H1, SFSWAP, RNASEH1, DDB2, MOGAT1, GOLGA2, COQ5, PGLYRP2, NOP58, ZMYM1, ZMYM6, RAC2, SEC23A, PSMD4, SPMIP9, RHBDD2, PBX4,
ACAN, PRR23D2, ZNF486, TSSC4, FAM24B, NAIP, HDAC5, ANP32A, UMODL1, ATXN3, BORCS7, OOSP4A, GALR2, DPH2, RPL30, ARHGAP8, PRDX5, SAT2, MT1M, RBM14-RBM4, KIR2DL4, PDE6G, RAD54L2, YTHDC2, POTEB3,
PRPF39, GPLD1, PDAP1, BUD31, TSACC, SMG8, TMPRSS4, SMIM10L2B, OR2T6, VAMP7, TMED2, COIL, ZNF487, ANKRD44, MED31, CRH, SAP30, SCLT1, KCNH5, RAB43
